GO term: bone maturation
Species: Bos taurus
Database: Gene Ontology annotations
Description: A developmental process, independent of morphogenetic (shape) change, that is required for bone to attain its fully functional state.
Identifier: GO:0070977
Parent terms: is a animal organ maturation; part of bone development
Child terms with annotated genes: ossification involved in bone maturation (9)
Aspect: biological process
Evidence codes: IEA electronic annotation; ISS sequence or structural similarity

Genes annotated directly (1):
- MBTPS2 (membrane bound transcription factor peptidase, site 2): involved in, ISS; IEA

Further genes annotated to more specific terms (9):
- RYR1 (ryanodine receptor 1)
- IGF1 (insulin like growth factor 1)
- RHOA (ras homolog family member A)
- EBP (EBP cholestenol delta-isomerase)
- PLXNB1 (plexin B1)
- SEMA4D (semaphorin 4D)
- PHOSPHO1 (phosphoethanolamine/phosphocholine phosphatase 1)
- CCDC154 (coiled-coil domain containing 154)
- ADAMTS12 (ADAM metallopeptidase with thrombospondin type 1 motif 12)
